# Mitochondrial Complex II Deficiency Nuclear Type 2

Organism: Rattus norvegicus
Source: Rat Genome Database disease ontology annotations
Evidence codes: ISO sequence orthology

Genes annotated directly (1):
- Sdhaf1 (succinate dehydrogenase complex assembly factor 1): ISO from OMIM; ISO from ClinVar PMID:19465911

Identifier: DOID:9008405
Synonyms: MC2DN2; MITOCHONDRIAL COMPLEX 2 DEFICIENCY, NUCLEAR TYPE 2; SDHAF1-RELATED CONDITION
Parent terms: is a mitochondrial complex II deficiency
